glycerophosphocholine cholinephosphodiesterase activity
Bos taurus, Gene Ontology annotations

Catalysis of the reaction: sn-glycero-3-phosphocholine + H2O = choline phosphate + glycerol + H+.

Identifier: GO:0047390
Parent terms: is a phosphoric diester hydrolase activity
Aspect: molecular function
Evidence codes: EXP inferred from experiment; IBA biological aspect of ancestor; IEA electronic annotation; ISS sequence or structural similarity

Genes annotated directly (1):
- ENPP6 (ectonucleotide pyrophosphatase/phosphodiesterase 6): enables, EXP PMID:23161088; IEA; ISS; IBA
